Organism: Homo sapiens
Source: Rat Genome Database disease ontology annotations
Evidence codes: EXP inferred from experiment; IAGP association of genotype and phenotype

Genes annotated directly (11):
- TRPM6 (transient receptor potential cation channel subfamily M member 6): IAGP from ClinVar PMID:25741868
- TRPM7 (transient receptor potential cation channel subfamily M member 7): IAGP from ClinVar PMID:25741868
- PTPN11 (protein tyrosine phosphatase non-receptor type 11): IAGP from ClinVar PMID:11704759
- CNNM2 (cyclin and CBS domain divalent metal cation transport mediator 2): IAGP from ClinVar
- TARS2 (threonyl-tRNA synthetase 2, mitochondrial): IAGP from ClinVar PMID:25741868
- GNB2 (G protein subunit beta 2): IAGP from ClinVar PMID:25741868
- FXYD2 (FXYD domain containing ion transport regulator 2): EXP from CTD PMID:11062458
- EGF (epidermal growth factor): IAGP PMID:17671655
- SLC34A3 (solute carrier family 34 member 3): IAGP from ClinVar PMID:16199547; IAGP from ClinVar PMID:24176905
- LRBA (LPS responsive beige-like anchor protein): IAGP from ClinVar PMID:25741868
- CLDN16 (claudin 16): EXP from CTD; IAGP from ClinVar; IAGP from ClinVar PMID:10390358; 7 more

Further genes annotated to more specific terms (2):
- CLDN19 (claudin 19)
- RRAGD (Ras related GTP binding D)

Disease: primary hypomagnesemia
A metal metabolism disorder characterized by very low serum magnesium levels often with secondary hypocalcemia with onset typically in the first months of life.
Identifier: DOID:0060879
Synonyms: familial hypomagnesemia with hypercalciuria and nephrocalcinosis; HOMG; magnesium deficiencies; magnesium deficiency; primary familial hypomagnesemia
Parent terms: is a nutritional deficiency disease; is a metal metabolism disorder
Child terms with annotated genes: renal hypomagnesemia 3 (1); renal hypomagnesemia 5 with ocular involvement (2); renal hypomagnesemia 4 (1); intestinal hypomagnesemia 1 (2); renal hypomagnesemia 6 (1); renal hypomagnesemia 2 (2); renal hypomagnesemia 7, with or without dilated cardiomyopathy (1)
